Organism: Homo sapiens
Source: Harmonizome dataset GO Molecular Function Annotations 2015
Set type: molecular function

Genes (7):
PARK7, PRDX1, PRDX2, PRDX3, PRDX4, PRDX5, PRDX6

Set: peroxiredoxin activity
Catalysis of the reaction: 2 R'-SH + ROOH = R'-S-S-R' + H2O + ROH. (Gene Ontology, GO_0051920)
Link: http://amigo.geneontology.org/amigo/term/GO:0051920
